POU5F1 (POU class 5 homeobox 1)
Homo sapiens, ChEA3 tissue library, innate immunity

Content: genes co-expressed with the factor in samples of this tissue

Co-expressed genes (300):
MYCBPAP POLN GLB1L3 ZNF157 CCL16 IQANK1 GUSBP2 PDE11A AL354828.1 TMEM105 FADS6 SLC15A1 A2ML1 C2orf81 ZNF774 KIF6 DAND5 ACTG1P9 VWA5B1 EPPIN C6orf132 ZNF665 ELAPOR1 LRRC74B SLC6A4
CTD-2026D20.3 KLC3 CFAP97D1 AIPL1 PLPP2 ZNF383 MRPS17P1 RPL21P135 DNAH2 RP4-701O16.5 RP11-111M22.2 SIM2 SIGLEC8 SLC2A11 OR51E2 SLC52A1 CYP3A43 PRSS27 SLC6A20 KIR3DX1 PNLIPRP1 CFAP221 SULT2A1 DELEC1 FBXL18
UPK1B FAM221A GALR1 IZUMO2 OR7D2 CFAP107 KLK11 IMMP1L SERPINA10 TMEM40 NOS1 RP11-208P4.1 KBTBD12 EFCAB5 MEIOC CCDC158 LRRC2 TRAPPC3L PCDHGA6 CTD-2206N4.4 FAM153B SACK1F EFCAB6 SRL STPG1
BCL2L15 AC002429.5 TMC7 ZNF19 ZNF66 MS4A10 FBXO48 AL365202.1 RP11-23E10.4 CTD-2554C21.2 HYKK GTF2IRD2P1 AGBL4 DMKN NXNL2 OLAH EFCAB12 TSPAN10 RP11-310N16.1 RASSF6 FUT1 CH17-472G23.2 MGP AC005086.1 PCDHGA8
SLC25A41 RP11-551L14.4 VSTM4 ZNF829 CA5A MYO15A TCF23 TRIM73 DENND2C YWHAQP5 TRIM72 AGMAT DPY19L1P1 GCNT3 PKD1L2 TBX6 PDE6A ZNF442 PCSK7 ZNF429 RP11-749H20.3 MTND1P10 ZNF490 CAPS PLIN5
LYRM7 ZNF396 USHBP1 GGT6 ZNF891 HSP90AB7P AP006285.1 AP006285.2 SPDYE21 SLCO1A2 C6orf141 FCRL1 GDA KIF19 HRG CYP27C1 SCLY TFAP4 RP5-1198O20.5 ZNF493 ARL17B SLC14A1 IYD ZFP42 RHD
HOGA1 PCDHA9 FAM153CP RAET1E ZNF233 PATE4 MED15P9 RP11-307A17.2 PCDHGB8P ZG16 CHAF1B ACKR2 NICN1 SLC27A5 EFCAB11 APOBEC3D XKR5 TMEM213 SNTG1 ANKUB1 CFAP74 RP11-58E21.1 PTCHD1 PTGES3L OPRD1
FGD5P1 PDE4C CLDN4 NLRC3 CYP4F8 PKD2L2 ACSBG1 GP2 METTL8 WDR31 SLC1A6 FSD2 BNIP3P28 CATSPERG TDRD12 ZNF556 C5orf63 MOBP TRUB2 SPINK9 SPIRE2 AARD C4BPB SLC9A4 GADL1
BTNL9 CFAP92 ZNF669 KCNH5 DNAJC22 STMND1 PXMP4 CHRNB4 NANOG STRC ZNF835 NCMAP RAD51D RP11-515E23.1 PHYHD1 CCNB3P1 ZNF208 PROM2 RDH16 AC012454.4 CNGB1 ZNF483 MTCO1P25 STAP2 NT5DC3
CHEK2 UNC13C IQCF1 SIRT5 MMS22L PATJ DLEU1 GSG1 NMUR1 ALG14 CCL28 INMT RP11-286N22.8 ZNF486 ZNF788P CCDC144CP MIXL1 AC073333.1 ZNF321P NUGGC RP11-820K3.3 FOXL2NB MAP3K15 LIPH NIFKP4
ABO TAF8 HERC2P8 HINFP FUT6 CIMIP5 RP5-1000K24.2 SEC14L6 KCNA7 ADGRD2 ANKS4B RP11-586D19.1 TYRO3 LPIN3 DEPDC4 SLC25A16 NPAP1 DMAC2L PLXDC1 ZBTB8B NOTO ROCK1P1 CYP2B6 ORC2 ZSCAN22
RP1-217P22.2 TTC16 PCDHB1 POU2AF1 CD300LD RP11-270M14.1 PLA2G2C TRPM6 INPP5B SNX29P2 PCDH11X HERC2P5 MLANA RP11-566K19.12 DDX25 CCDC148 ODAD2 ZNF70 CYB5R5 PRR19 ABHD1 MDM4 TBC1D27P DNAJB13 MTFMT
